# N-terminal peptidyl-serine trimethylation

Organism: Homo sapiens
Source: Gene Ontology annotations
Aspect: biological process
Evidence codes: IDA direct assay

The trimethylation of the N-terminal serine of proteins to form the derivative N,N,N-trimethylserine.

Genes annotated directly (1):
- NTMT1 (N-terminal Xaa-Pro-Lys N-methyltransferase 1): involved in, IDA PMID:20668449

Identifier: GO:0035573
Parent terms: is a N-terminal protein amino acid modification
